# PRPF6

Organism: Homo sapiens
Source: Harmonizome dataset Pathway Commons Protein-Protein Interactions
Set type: interacting protein
Association: protein-protein associations from low-throughput or high-throughput protein-protein interaction data
Measurement: association by data aggregation

pre-mRNA processing factor 6. The protein encoded by this gene appears to be involved in pre-mRNA splicing, possibly acting as a bridging factor between U5 and U4/U6 snRNPs in formation of the spliceosome. The encoded protein also can bind androgen receptor, providing a link between transcriptional activation and splicing. [provided by RefSeq, Jul 2008] (NCBI Entrez Gene Database, 24148)

Genes (1917):
KRT5, MICU1, PPIL1, FANCI, MRPS14, KDM5B, AP2B1, COQ8A, HSPA4L, MYO1D, PEF1, RPLP1, PDIA4, EXOSC10, SUMO3, GEMIN2, ZNF281, MAP3K11, PKN2, YEATS4, KTN1, SLC25A22, SF3B4, RPL7, MAD1L1,
LANCL1, TAF9, SF3A3, PDPK1, RCC1, NUP133, UBE2S, CPSF2, IRF2BPL, PKN1, CUL1, PTK2B, KIF2A, NAT10, MAGED2, RBM42, AFG3L2, ARHGEF2, PDHB, PPP2R1A, PKM, HKDC1, SRRM1, SLC25A12, NIPSNAP2,
IFI16, DIAPH1, SMC4, YWHAE, POP1, KRT16, HEBP1, ECPAS, RPS5, SUPV3L1, HNRNPK, RUNX1, ABCF3, RPS4X, XRCC5, PSMB4, GABARAP, PSME4, RPL10L, SUPT16H, MVP, DIS3, POLR2B, LRWD1, HSP90AB2P,
FAR1, HSPA8, VPS33B, IDH3A, GTPBP10, ZBTB33, MSH2, SMARCAL1, TEFM, TUBB2A, RANGAP1, AGPS, RPS14, PPM1D, RPS27, CCT8, NR2C2, CPT1A, PEG3, CAPRIN1, RFC4, TGM3, EEA1, PSMD1, PCNA,
EIF4B, BCLAF1, HSPE1, CLTC, MYC, YY1, OLA1, PRKN, HAUS7, SLC27A2, GTF3C3, GIGYF2, ANXA2, C9orf78, GTPBP4, HNRNPDL, YLPM1, LSM4, KRT17, IGF2BP1, FLNC, EGFR, CDK9, UPF1, HMGB3,
IGF2BP3, GTF2I, MTREX, BAG2, CCDC86, SSR4, RAN, DHX38, RPS16, LARP4B, CALML5, ATP5F1B, ERCC1, PFKP, DRG1, PLK1, TUBA1B, SEC24C, PES1, ERBIN, RPL3, RING1, EXOC7, GSDME, PELO,
GSK3B, G3BP1, MSH6, RAB3GAP2, CDK2, SENP3, PPP3CB, RPA2, P4HB, DYNC1LI1, RPS15A, ARF4, CHAMP1, MRPS2, HUWE1, ETFA, KHDRBS1, FMR1, HNF4A, EFTUD2, DNM2, MYL1, PGM3, LSM2, STRAP,
RCBTB1, GUCY2F, ACTL6A, KRT33B, GPC4, CHD7, RPLP0, KPNA1, RPS8, AAR2, RBM19, MRPS27, MARCKS, ILF2, NCOA5, TJP1, POFUT2, HNRNPM, GEMIN6, TUT1, PSMA5, SURF4, SRSF1, ATP5F1C, MTA2,
DYNLL1, PYGB, PAICS, RPL10, LMNA, ARF5, RPS6KA6, DSC1, CSDE1, PARVB, DDX39A, RPL21, SMARCA5, TFAM, CAMKK2, KMT2D, PSMA1, ALDH18A1, STAG1, NONO, NDUFA5, FASN, GMDS, RECQL, RBM10,
UCHL5, WDR5, GYS1, TRMT10C, PRKCA, SSB, TMED2, CDKN2AIP, TSR1, IARS1, ABCD3, SEPTIN9, CALU, TIA1, RRP8, SRP9, CTTN, CIZ1, DDX56, ELAVL1, RRBP1, TBC1D2B, STAG2, NCBP1, TCF12,
PFDN4, MAIP1, NSD2, RPS6, ACTB, SF3B5, AKAP1, PPP6C, EEF1G, HSD17B10, CDC20, TUBB4B, TRMT61A, EXOSC5, PCMT1, DDX17, NOP14, EEFSEC, GPHN, FIP1L1, LARP4, RPN1, FOXP1, LAD1, SYF2,
SRSF3, MLH1, RNF130, YBEY, FUBP1, KIF4A, XPO5, ATP5F1D, HSPA6, VPS4A, EIF3K, SFPQ, DENND3, EPB41L3, DNAJA1, FLNA, COPS3, BABAM1, GSK3A, UBA52, POLR3D, ANP32A, DNAJC10, RBM22, CCNB1,
NOC3L, ZNF121, U2SURP, NSF, HIP1R, EIF5B, GNB3, KPNA2, MRPL12, GPS2, P3H1, LSM6, DPM1, CLASP1, MRPS23, LDHB, IPO5, GNL2, PRRC2C, BAZ1A, FTO, CDK2AP1, CHD1, MATR3, MYO15B,
UTP18, NSUN5, LUC7L2, VIM, NOC2L, SAMHD1, POLR3C, ACIN1, CDK1, TUT4, MLF2, MARK1, DBR1, INTS12, UNC45A, NUP153, ARID1A, PRDX1, EPPK1, MRPL11, PHLDB2, ZFP91, FLII, ELF2, IQGAP1,
ZC3H11A, SET, NCOR2, GEMIN5, GULP1, AP3B1, CDSN, PNO1, ABCB7, AMPD1, TRA2A, HNRNPH3, ANAPC1, ZMYM2, IPO4, API5, RFC3, CEPT1, ACTA2, KRT9, ATRX, RBBP5, PCBP2, HSP90AA2P, NR2F6,
MSH5, RAF1, KRT6B, ATP5MF, CAPG, NUMA1, GAR1, EED, GCDH, PBRM1, THAP1, PKP3, PFN2, BRD2, EXOC3, PPP6R3, YAE1, SRPX, ETV6, ZNF787, TFB2M, PSMA3, TMEM160, MRPS34, CLINT1,
GOLGA2, SNRPE, HSP90B1, SNW1, HSD17B4, PICALM, GAK, WDR62, SMARCE1, IQSEC1, WRNIP1, EIF3G, EXOSC2, HK1, TMOD3, TJP2, ENAH, SKP1, SEPTIN7, FNIP1, NUP155, DOCK1, LUC7L, PRPF4, MED16,
SMC1A, AIFM1, PRCC, CTNNA1, SNRPD2, LRRK2, WDR74, UBE2N, POGZ, MRPL41, BCL7C, LIMA1, DDX5, ACOT9, H2BC21, VPS36, SLTM, TFIP11, RNGTT, EIF3D, VRK1, EEF1A1, PTBP3, RAD50, RPL8,
MELK, FLG2, PSMA4, GSN, RIF1, SAP18, HYOU1, WDR36, NF1, WBP2, ZNF326, ERAL1, KIFC1, KNL1, EIF2B4, PIP4K2A, MTPN, RAB11FIP5, PCF11, FBXO22, AAMP, UBN1, KRT18, PSMD12, ATAD3A,
CDC42, GPATCH4, KHSRP, TANC2, NFIC, NSMAF, DDX50, BCAP31, RPL35A, NARS1, ZC3HC1, RBM4, NDUFS1, SMAP1, SRP68, SEC24A, NUAK1, STIP1, MTHFD1, ESF1, PDCD11, TWF1, DICER1, ZC3HAV1L, PRKAB1,
LGALS1, KRT80, PHLDA3, SMARCC2, SDHB, BRD4, RNF2, PRKAG2, SRPRA, EP400, DDX3X, DIDO1, PLOD1, RBMS2, SHROOM3, XRCC6, TSSC4, SRP72, ACTN4, IPO7, UTP6, USP48, PPP6R1, RIOK1, MYH9,
SLC25A11, SNRPC, PWP1, VBP1, N4BP2L2, WDR18, NUP214, RPS4Y1, UBC, MTHFD1L, CTNND1, EIF2S3, FOSL1, BMP2K, PA2G4, SPTLC1, GM2A, PHB2, CPSF3, CDC16, KRT35, HNRNPA1, TNPO1, HNRNPR, SSRP1,
PTGES2, MTA3, NOTCH1, NAP1L1, H1-0, NFKB2, ASF1A, HIC2, DDX19A, AZI2, KRT10, DMAP1, STK4, ADIPOR1, MRM3, HNRNPC, PIGK, RO60, PNN, PABPC4, DOCK7, TAF12, TECR, RPL4, DYNC1I2,
MRPS35, IKBKE, CCNT1, GTF3C1, PRKCSH, HPSE, CWF19L1, SRPRB, USO1, PML, PARP1, RCOR1, ME2, SEC16A, KCNH2, CHD3, KRT78, POLR3E, LYZ, POLDIP3, BZW1, WASF1, PUS7, CRNKL1, MAGEE2,
DHX30, DNAJA2, ATP2A3, ABT1, TUBG1, PTCD3, H2BC3, SEH1L, SMCHD1, CSNK2B, ILF3, RPS20, RNH1, UBAP2L, SF3B2, HSPA4, TXNL4B, LIMS1, NAT1, NR3C1, COL8A1, UTP3, CHCHD1, PUM1, FN1,
H2AC4, SMTN, RPL31, ZNHIT2, CHCHD3, FXR1, KLHL12, KRT8, FYTTD1, RPL28, CCT5, MARK2, EXOSC3, STK10, RPA3, SSR1, AGO1, PHGDH, DSP, AGO2, PPIH, PABPN1, RPL18A, MAP2K4, PPP1R10,
DDX20, RARS2, NOC4L, CAVIN1, GABARAPL2, PSPC1, HLTF, CHERP, NUP85, CTSA, APEX1, SMARCC1, HJURP, ARGLU1, RPL26, RALY, MAPK12, RNF169, HDAC2, ACTR1A, XRN1, ZC3H15, KRT85, COPA, G3BP2,
TRMT112, HSPA1L, RUVBL1, ZRANB2, PAXIP1, HAT1, PRPH, RPS6KB2, DKC1, SLFN5, AFG2B, PKP1, RPSA, KRT71, RPS27L, LLGL1, SLC25A6, CAMK1D, AP2M1, DST, C18orf32, H3C2, DDR1, GMPS, ACOX1,
ECD, IPO9, SHOC2, NUSAP1, DDX18, PRKAA2, VPS51, MAP1S, ATR, AHSA1, CLP1, PHF5A, LDHA, MED1, CLTCL1, H3-3A, INTS1, NCOA7, AKAP8L, EIF3B, AHNAK, DEPDC7, DDX28, ETF1, HSPA1B,
CNP, CEBPZ, EWSR1, BAG4, CPSF4, PFDN5, IKZF1, HNRNPAB, EIF3E, TAOK1, PSMD13, PRPF31, EIF3M, NAA38, PUM3, DGAT2L7P, PRKAR2A, YBX1, POP5, LRPPRC, NELFB, PRPF8, LIG3, KRT77, MGME1,
TNFAIP2, ERCC3, FASTKD2, SERPINB12, ZBTB7C, BEND3, PPL, TFPI, PNPLA6, AAK1, RPF2, PDXK, KRT14, ARHGEF1, APOB, INTS3, COA6, QARS, ALDH3A2, RUVBL2, PCBD1, DNAJB11, NDC80, KRT24, GTF3C2,
MAP1LC3A, DAZAP1, H1-1, NABP2, SPR, THOC1, YBX2, DAP3, UBR5, PSMA7, IMPDH2, AURKA, PAIP2, STAU1, BEND5, CWC22, KRT76, EPRS1, CHLSN, POLR2E, MRPL15, KLB, AFG2A, PEG10, TUFM,
LIN7A, PDLIM7, STK3, UBE2Q1, LRRC59, PSMB3, NCAPD2, RPS26, SF3B1, DARS1, EDC4, UBE2M, TRMT2A, RRP1, PARP4, PRKCD, PUS1, NUDT1, LGALS3BP, SMARCA2, LARP1, MYL6, GPC6, SEC23A, XPO1,
FLCN, DDX41, TTN, RBM4B, NDUFA8, ADNP, TSR2, FLNB, DYNC1LI2, MLEC, CCT4, PRKAA1, COL17A1, PHB1, RBBP7, EIF3H, SUCLG1, ANAPC2, EIF2AK2, PYCR3, HNRNPF, TRIP13, PPIE, DDOST, RPL27,
KIFBP, TANK, CTNNB1, PPFIA1, PTBP2, PABPC1, TRIM21, MARK4, PRPF40A, BRD8, NDUFS2, RBM15, POLR1C, MORF4L1, HNRNPLL, CTCF, TSN, H2BC13, GRSF1, ATP1A1, PSTPIP2, NUP160, EXOSC9, SNRPA1, CHMP2A,
KRT19, NIBAN2, HSPD1, USP39, NCAPD3, CLPB, DNAJC7, PLAA, PSMA2, SH3BP4, KIF21A, RCOR2, RPL34, PIK3R4, DNAJB6, NEK9, LENG9, RFX5, SCAF4, UNC80, SRSF2, SON, NXF1, CAD, TBL1XR1,
CPSF1, NELFE, FHL2, MDN1, NDUFA10, RPL5, ANXA7, UBR2, TRIM28, SRPK1, FAF1, METTL13, COPS5, SDF2L1, NELFA, AIMP2, SPEN, KRT6A, EIF3L, MRPS11, RRS1, CHD1L, SF3B3, ARFIP1, RPS11,
RNF32-DT, ETV3, MYO1B, OBI1, AGL, PLRG1, RBM45, BUB3, PRPF38B, DPY30, MRPS18B, RPL12, RFC5, DOK7, CCAR1, PSMD11, VARS2, RBBP6, EIF4G2, RFC1, TMC1, RPS10, RRP12, LONP1, EIF5A2,
RPL35, MRE11, DNAJB2, MTFMT, PPP2R2B, MCCC2, RPTN, RBM39, THOC2, BCL2L2-PABPN1, NOM1, RBMXL2, GNAS, ERCC6L, SLC25A1, PRKCZ, INTS8, ATAD2, AGBL1, YTHDF2, GLA, NIPBL, AGO3, SMC3, RPA1,
SRP54, HELLS, NDUFAF3, SNRPF, ARAF, EIF4H, ATG4A, PWP2, CHD8, CCN1, STK24, BRD7, TLN1, TTF2, HSD17B12, ZCCHC3, DNAJA3, RPS17, TGM1, GSTP1, HACL2, BTAF1, HDAC1, RPL26L1, KRT6C,
ACAT1, DDX52, ZFR, TUBGCP4, TRAP1, DNM1L, RACK1, HNRNPA0, PRKAB2, RPL6, RPL23, PRPF39, CYC1, CDC23, TMED10, BDH1, SNRNP40, EIF2S2, NSUN2, BCAS2, H1-2, CAT, NACC1, NOP56, F8,
FUS, SRSF11, RPS6KA1, NIP7, MTAP, CPSF7, DOK1, IGF2BP2, RPL37A, RPL36, RBM3, APBB1IP, AP1B1, RNMT, TXN, MCM5, CANX, DDX42, ITGB4, AGRN, RPL13, MAPKAP1, TCP1, DIAPH3, OAT,
IPO13, TSLIG3A, MOGS, LDHAL6A, SUMO1, DDX1, SMN2, GSPT1, KCTD12, SMU1, COPG1, ALDH8A1, EBNA1BP2, DHCR24, SLIRP, SLC1A3, HDAC11, ETV5, HEATR1, SUGT1, FHOD1, RPS6KA3, PFDN6, RTCB, TNK1,
NUP88, U2AF1, UBE3C, RPL27A, RNF17, TDRD5, CUL3, H1-5, ELP1, TUBA3C, RBPJ, CYFIP1, S100A9, CDC27, ACTR2, DDX39B, MOV10, YWHAB, EXOSC4, USP7, HSPA12A, U2AF2, IK, TBKBP1, COPE,
SNUPN, KRT13, LBR, GTF3C5, TP53, VCP, H2AZ2, SMARCB1, H2AC19, CHD4, SNRPB2, TUBGCP2, HDLBP, RTRAF, MED12L, ANK2, PDCD6, KRT1, SAFB, DNAJB12, GUF1, SMC2, CNOT3, HRNR, QPCTL,
RBM17, UTP23, PSMD6, MYBBP1A, CDC5L, FTSJ3, HMGB1, RPP30, MYO9B, NUP107, MTHFD2, ALYREF, MAPK14, GPI, FAM120A, EXOC4, SLC25A42, PSMD2, SARS1, SMARCA4, CNN3, TRRAP, TPI1, SNRPA, TARDBP,
SMARCAD1, ANLN, ASS1, SEC31B, COX6C, ATP5PD, KTI12, SRSF5, ATM, RPL17, PUM2, RBM26, ECSIT, ESYT2, RPS23, ISY1, SND1, UTP14A, TUBA1C, SOX15, GPKOW, FYCO1, SMARCD1, UPF2, TAF5L,
HIGD1A, DPF2, POLRMT, EIF3A, SRSF9, CFL1, ACOT8, EXOSC6, TMEM109, ATG3, ACTBL2, DDRGK1, PLOD3, MYO5C, TUBA1A, GOLGB1, DNAJC9, ENO1, RPS13, MDM2, PFN1, EIF4ENIF1, LMO7, TUBB3, PYGL,
MAP2K7, TIMM44, SRSF7, GART, GNA14, RPS28, PPAN, SIK2, FERMT1, RNPS1, ATG16L1, DNTTIP2, USP10, TLN2, PFKM, HADHB, DCTN2, NUP210, RBM14, NCOR1, RBBP4, ATP2A2, TP53BP1, WAPL, RPL11,
BRIX1, CCT3, BUB1B, ATP5PB, STBD1, SERPINB3, GARS1, DHX8, MRPS15, C19orf53, MCM7, STAB1, MIF, HNRNPUL1, PSMC2, DHX15, RPS12, OPA1, GAPDH, AARSD1, CAMK2G, ARG1, SEC24B, SLIT2, WDFY3,
RFC2, S100A10, HSPA5, TIAL1, LRRC1, CNOT1, NOP2, GPRC5A, SREK1, DDX6, WDR33, RAD18, DUT, CSTF1, PTBP1, ATP6V1G2, DOCK8, CAND1, TSG101, RPS29, ATG7, KRT75, POLD1, H1-3, UBD,
HEXIM2, EIF4G1, DOCK5, MACF1, RAE1, RPS18, SGPL1, GEMIN4, HNRNPA3, MAP7, TPX2, HMGB2, POLR3A, EML4, SNAPC4, GMPPA, FOXK1, DLAT, CDYL, RPL22, EIF2D, CELF1, PSMA6, DHX35, NCSTN,
POLR2H, AKAP8, MORF4L2, HSDL2, ACTA1, INTS13, PRKCI, RPS9, EIF3F, ATP1A2, THOC6, KRT73, KRT3, TAF15, FUBP3, POLR2A, MAP1B, MMS19, KRT4, PSMC1, XPOT, IMP3, MYCBP2, KRT15, FBXW8,
BID, NBR1, RB1, NCDN, POLR2D, RPS6KA4, RPL24, ESYT1, WASF2, PRKDC, SACK1H, RNF4, SRRT, CNOT12, TEX10, GFAP, PRP4K, NOLC1, NAP1L4, TOX4, RPL18, KRT2, HNRNPH1, NUP37, YME1L1,
HS2ST1, PSMB5, TOR1AIP1, NMT1, KRT27, EIF4A2, NR2F2, PECR, WIZ, RPLP2, GTPBP1, SRRM2, GATAD2B, IGKC, DHX16, CSTB, RCN1, BMS1, TKT, MRPL48, DSG1, COPB2, ASPH, HSPH1, ANAPC7,
UTRN, PPP1CA, COLGALT1, LTV1, RSL1D1, ENO2, UBA2, MED12, RBMX, HDAC6, SYMPK, HASPIN, SERPINH1, TUBA4A, C8orf33, MAP1A, NUDT16L1, DIMT1, RPS19, HLA-B, DHRS2, NUDT21, FER, MRPL53, RAVER1,
TNRC6B, IQGAP3, CCDC12, KANSL1, PTGS2, PPT1, MRPL9, FBXW7, PLCD3, SNRNP27, GRB2, EIF4A3, CBR3, HNRNPH2, UBE2L3, RPL36A, P4HA1, NUCLEOLIN, LAS1L, THBS1, KYAT3, TSLIG3B, KDM1A, NME1, DHX36,
SNX12, TRMT6, TMED9, XPO6, PRPF3, FEN1, DCD, PFDN1, XRN2, AQR, JUP, EEF1B2, TARS2, DPM3, RPS3A, KARS1, EXOC2, PAXBP1, IRGQ, EHHADH, PUF60, TXNL4A, ESR1, POLR1A, PSMC5,
HHIP, NFKB1, SF3A2, CKAP5, POLE, MED4, HSP90AA1, IRAK1, PURA, RPL7L1, VSIG8, MAP2K3, DNAJC13, INTS6, CD2BP2, DYNC1H1, CPSF6, NCAPH, CSE1L, FAU, ORC3, NOP9, RPL23A, YBX3, TNIK,
MAGT1, MRPL40, NOP16, ILK, SNU13, UFL1, EZR, GTF3C4, NOP53, SNRPD3, RPL30, DHX9, PPP1CC, PPP2CA, PSMC3, YWHAZ, MRM1, TBK1, NKRF, PPP2R1B, DLST, KIF2C, COPRS, DTYMK, CDC73,
MARK3, TUBB, KPNA4, HSPB1, RBM34, MCM3, EXOSC1, RPS25, PTPN14, SDHA, AP2A1, MRPS12, MRPS31, CAMK2D, CYP2C8, CYFIP2, AP1G2, SRSF6, ALB, PSMD3, PSMC4, TOP1, AZGP1, VASP, TRMT1L,
CSNK2A1, YTHDC2, PRMT1, DLD, PTRH2, FGFBP1, RAD21, CRYBG1, GATAD2A, PPIG, ZNF638, CBS, RANBP2, CCT2, ZC3HAV1, TRIM45, SQSTM1, TRIM41, RNF168, ACTG1, CHTF18, PDCD6IP, RCN2, ACTR1B, EIF4E,
RPS3, NIPSNAP1, MAX, YWHAG, ARRB1, HNRNPU, NDUFS3, SYNE2, SART1, SPATS2L, MRPS26, USP24, SYNCRIP, ARAP1, RPS7, IRS4, UBL4A, PLEC, CALM1, GCFC2, MEPCE, RPL22L1, RBM15B, SIRT7, SRP14,
MBD3, TTC27, PAK1, SNRNP200, EEF2, LYAR, CKAP4, NTPCR, ECT2, HP1BP3, SF3A1, PSME3, SPTAN1, HTATSF1, HEXIM1, SCRIB, TFG, CSTF3, HADHA, AFAP1, MRPS17, EHD1, MDH2, ACSL5, C1QBP,
TOP2A, PRDX4, CCT6A, UTP4, RPS21, STK33, POLR2C, RBM28, RTCA, EAPP, DDX21, RBM12B-AS1, SRSF10, DDB1, BUB1, PPA1, CHTOP, MSH3, BZW2, ALDH1B1, NDUFB4, SFI1, MRPS22, S100A8, FARSA,
ACLY, PCNT, MICU2, RPL10A, ACACA, STRBP, COPS6, ARCN1, DSG4, TIMM50, CNOT10, RPS15, NBN, TRUB1, RFX1, LGMN, SUB1, CALR, LDLRAP1, KRT82, EIF6, IDH3G, DDX47, COPG2, AASS,
CKB, HSPA7, ORC2, LRRC15, CCT7, PRDX6, PRKAG1, YWHAQ, RPN2, MRPS16, ERC1, MYO1C, ARFGEF2, APOBEC3B, MARS1, TRIP12, KRT7, ATP5F1A, RSRC1, PRDX2, COPB1, ZNHIT6, LUC7L3, DOCK2, SLC3A2,
SSBP1, PSMD5, NCLN, HPRT1, DUS3L, MRPS7, SLC25A4, NOA1, ATP5PO, KBTBD6, MAT2A, PDIA3, SRP19, RPL14, COXFA4, MAP4, EXOC1, RPL15, MRPS28, CHEK1, NRG1, PSMC6, ASAH1, EIF2S1, PIM1,
EEF1D, SNRPG, TMEM214, LSM14A, SNRPB, NUF2, EIF5A, KRT31, TADA2A, ATG4B, ZCCHC8, GANAB, MAP7D1, BYSL, UMPS, MLKL, CDK12, POLR2I, ACTC1, RPL38, LRRC47, EEF1A2, IQCB1, ZNF510, SNRPD1,
PSMD4, FBL, SAFB2, EIF4A1, TUBA3E, PHIP, KIF27, PRH2, RARS1, CSNK2A2, GRWD1, AURKB, LAMA5, CSTA, NELFCD, AR, TTBK2, RASSF5, CWC15, AHCY, MRPS18C, MET, SPTBN1, CPNE3, NUP98,
SLC25A5, PELP1, SLC25A3, BCKDHA, NUP93, EPS8L2, ARL1, CSK, PACS1, HBS1L, NPM1, XAB2, PAK4, SYNE1, NUDC, CCDC124, EIF3C, CALCOCO2, SIK3, PRKACA, KPNB1, TBC1D15, RACGAP1, EHMT1, PASK,
POLR1G, MAPK8, KIF11, IDH3B, BLM, PCBP1, ANXA11, HIRA, SNRNP70, LARS1, FOXK2, CBFB, MRPL18, DNAAF4, STAT3, MTDH, EIF3I, ROCK2, H1-10, SQOR, UBA5, OXSR1, SIN3A, SRSF4, MRPS9,
CAPZA1, ERLIN2, ITPK1, IDS, VPS33A, CAPZB, ANKFY1, SERBP1, PPIA, TNK2, THRAP3, SCYL2, SYK, ZC3H4, PDIA6, PEBP1, PRPF19, TRIM29, TUBGCP3, PGD, SUMO2, SSUH2, MPP2, DDX55, ANXA1,
NEK1, SLC25A13, MYO9A, AIMP1, WDR77, DDX54, EHD4, IGHA1, SCAF8, SHMT2, HNRNPA2B1, RBM7, ABCF1, ABCE1, PARVA, MCM4, DDX24, SHC1, EMG1, PRDX3, LSM7, NCAPG, KEAP1, SDAD1, RPL32,
FANCD2, MAP2K2, RBM12B, DDX27, CIRBP, RPL7A, CAVIN3, SLK, DCTN1, RANBP6, H4C6, SFXN1, MZT2B, CARD10, TPR, DDX23, HNRNPD, NEDD4, CARM1, CTPS1, HSPA9, HNRNPUL2, GCN1, BCR, BAZ1B,
RPS24, RBM27, TUBB1, DDX46, SETX, EXOC5, HNRNPCL1, IQGAP2, HNRNPL, CDK3, NME2, ULK3, RCC2, SNX2, PYCR1, FARP1, ATG2B, LAMB2, TTK, RPL19, PSMB1, RXRB, DDX19B, EPB41L1, GNL3,
HARS2, RPS2, LRRC40, SEC61A1, MPHOSPH10, DHX57, NQO2, TF, HACD3, NOMO2, TPBG, ERH, HSP90AB1, SEC23B, RPL13A, TMPO, RASSF1

Link: http://www.ncbi.nlm.nih.gov/gene/24148
